Organism: Homo sapiens
Source: DisGeNET, all sources
Class: Finding

Score 0.1 to 0.3 (30):
- BIN1 (bridging integrator 1)
- ATP7B (ATPase copper transporting beta)
- CAPN3 (calpain 3)
- DMD (dystrophin)
- DYNC1H1 (dynein cytoplasmic 1 heavy chain 1)
- DNM2 (dynamin 2)
- EMD (emerin)
- FHL1 (four and a half LIM domains 1)
- FLNC (filamin C)
- LIPE (lipase E, hormone sensitive type)
- LMNA (lamin A/C)
- MYF6 (myogenic factor 6)
- MYH7 (myosin heavy chain 7)
- RYR1 (ryanodine receptor 1)
- SMN1 (survival of motor neuron 1, telomeric)
- SPAST (spastin)
- DYSF (dysferlin)
- TCAP (titin-cap)
- TRIM32 (tripartite motif containing 32)
- SYNE2 (spectrin repeat containing nuclear envelope protein 2)
- SYNE1 (spectrin repeat containing nuclear envelope protein 1)
- PIGN (phosphatidylinositol glycan anchor biosynthesis class N)
- POGLUT1 (protein O-glucosyltransferase 1)
- MTMR14 (myotubularin related protein 14)
- REEP1 (receptor accessory protein 1)
- TMEM43 (transmembrane protein 43)
- VMA21 (vacuolar ATPase assembly factor VMA21)
- ANO5 (anoctamin 5)
- CHCHD10 (coiled-coil-helix-coiled-coil-helix domain containing 10)
- CRPPA (CDP-L-ribitol pyrophosphorylase A)

Disease: Proximal muscle weakness in lower limbs
UMLS: C1866010
